Organism: Drosophila melanogaster
Source: Gene Ontology annotations
Aspect: biological process
Evidence codes: IMP mutant phenotype

Genes annotated directly (1):
- lin-28 (lin-28): involved in, IMP PMID:26487778

Further genes annotated to more specific terms (4):
- bgcn (benign gonial cell neoplasm)
- shg (shotgun)
- bam (bag of marbles)
- tut (tumorous testis)

GO term: symmetric stem cell division
Symmetric division of a stem cell to produce two stem cells of the same type as the parent. Symmetric stem cell division is necessary for amplification of stem cell populations in the absence of sources of stem cells external to an existing population.
Identifier: GO:0098724
Parent terms: is a stem cell division; is a symmetric cell division
Child terms with annotated genes: germline stem cell symmetric division (4)
